Organism: Homo sapiens
Source: Enrichr library Rare Diseases GeneRIF ARCHS4 Predictions
Set type: genes associated with a disease
Resource: https://www.ncbi.nlm.nih.gov/gene/about-generif

Genes (200):
ABCA12, ADAM15, ADGRF4, AHNAK2, ALOXE3, ALS2CL, AMOTL1, ANXA8, ANXA8L1, AQP3, AREG, ARHGEF34P, ARHGEF5, BAIAP2, BAIAP2L1, BICDL2, BNC1, C1orf116, C22orf23, CALML3, CALML5, CAPNS2, CBLC, CD109, CD9,
CDC42BPG, CDH1, CDH3, CDS1, CDSN, CELSR1, CEP170B, CERS3, CLCA2, CLDN1, CNOT12, COL17A1, COL7A1, CPA4, CRYBG2, CTNND1, CWH43, DDR1, DLG5, DLX1, DLX2, DMKN, DSC1, DSC2, DSC3,
DSG1, DSG2, DSG3, DSP, DUOX1, DUOXA1, EFNB1, EHF, ELF3, ELMO3, EPN3, EPPK1, EPS8L1, EPS8L2, ESRP1, ESRP2, EVPL, F3, FAT2, FBLIM1, FERMT1, FGFBP1, FHIP1A, FLG, FLG2,
FLNB, FOXN1, FXYD3, FZD6, GALNT3, GIPC1, GJB2, GJB3, GJB4, GJB5, GJB6, GPR87, GRHL2, GRHL3, HAS3, HES2, HR, IFFO2, IGFL3, IL20RB, IRF6, IRX4, ITGA2, ITGA3, ITGA6,
ITGB4, ITGB6, ITPKC, IVL, JAG1, JUP, KCTD11, KIAA1671, KLF5, KLK5, KLK7, KPLCE, KRT1, KRT14, KRT15, KRT16, KRT17, KRT17P2, KRT5, KRT6A, KRT6B, KRT6C, KRT75, KRTDAP, LAD1,
LAMA3, LAMA5, LAMB3, LAMC2, LCE1C, LCE2B, LGALS7, LGALS7B, LIMA1, LRRC7, LSR, LY6D, LYPD3, MAP3K6, MICALL1, MMP10, MST1R, MYO1B, MYO5B, NCCRP1, NECTIN1, NECTIN4, NHSL3, NOTCH3, PERP,
PGLYRP3, PKP1, PKP3, PLA2G4F, PLCH2, PLEKHG5, PLS3, PNLIPRP3, POF1B, PPL, PPP1R13L, PROM2, PRSS22, PTGFRN, PTHLH, PTPRF, PTPRK, RAB25, RAET1G, RHOD, RIPK4, S100A14, S100A16, SACK1B, SACK1G,
SACK1H, SCNN1A, SDC1, SDC4, SEMA3F, SERINC2, SERPINB13, SERPINB5, SFN, SH3RF2, SLC22A23, SOX15, SPINT1, ST14, TACSTD2, TANC1, TFCP2L1, TGM1, TINAGL1, TNS4, TP63, TRIM16, TRIM29, WFDC5, ZNF750

Gene set: Ectrodactyly and ectodermal dysplasia without cleft lip/palate
